Organism: Homo sapiens
Source: Harmonizome dataset CTD Gene-Disease Associations
Set type: disease
Association: gene-disease associations by manual literature curation
Measurement: association by literature curation

Genes (2061):
ABAT, HRX, CHRNB2, TTPA, PMP22, FOS, CASP3, TNF, BAX, MAPK1, MAPK3, CAT, CCL2, JUN, BCL2, IL1B, IL6, PRL, VEGFA, TAC1, EGR1, TP53, PTGS2, PENK, ABCB1,
IL2, CRH, POMC, ABCC2, AKT1, CYP3A4, NOS2, CREB1, MAPK8, NR1I2, STAT3, NR3C1, PRKCE, RELA, SOD2, CDKN1A, APP, CAMK2A, SERPINE1, EGFR, MYC, FN1, FAS, CCND1, BDNF,
TGFB1, PARP1, NFKB1, CYP1A1, IFNG, BIRC5, INHBE, IL10, GSTP1, HTR2C, CCND2, CXCL8, HMOX1, SOD1, GRM5, GRIN2A, CDK2, CCK, PPP1R1B, PTK2B, THNSL2, SLC17A6, IGF1, CCNB1, CHRNA3,
FSHB, SPON1, NGF, GSK3B, GPR88, GABRA1, MMP2, CYP1A2, PDE4B, NR1I3, GAD1, AK1, HTR1B, CYP2D6, FGF2, ICAM1, MAPK14, GAL, GABRG2, RRM2, METRN, MAP3K1, CAMK2B, NPY, INS,
CSDC2, OPRM1, VCAM1, GATA3, CARTPT, UQCR11, CRYAB, CALCA, F3, RGS8, APOD, BCL2L1, CASP8, CTNNB1, MKI67, EGF, ATM, KCNC3, ADAT2, JUNB, NFKBIA, TOP2A, LPAR2, RGS9, TBC1D4,
ABCC3, ENC1, PLN, HSD11B2, HTR2A, NEFH, ENPP2, BTG1, HMGB2, SYT2, PVALB, CYP1B1, PRC1, PRKCD, CAMK4, CAP2, ACOT4, MPO, ITPR1, F2, ODC1, MOBP, MDM2, CCNB2, ANO3,
GABRB2, NR4A1, CHRM1, GPX1, MMP9, ABCG2, PDLIM2, AURKB, GRIN2B, CASP9, STRIP2, AQP1, FLT1, CALB1, CCNE1, GAS7, LEP, AVP, SOWAHA, FNBP4, ARHGEF7, SPP1, BAZ2B, CCNA2, FAM53B,
KIF1B, HOMER1, IL1A, CAMKK2, HPCAL4, MYBL2, MCM5, BAZ1A, ACACB, COL6A3, RBL1, GADD45A, PFDN5, KCND3, EDN1, CHRNA4, ABCB11, VIM, SLC32A1, GPRC5C, GPRC5B, TTK, FASLG, ACSL6, NEFL,
MCL1, CXCL12, TMEM163, ZEB1, RORA, DDIT3, RACGAP1, GFAP, ALB, AGT, WFDC2, FOLR1, CDC6, DUSP1, GH1, GSTA4, TMED5, TIE1, PDGFRA, CDK1, RGS13, UBE2C, TUBA8, ZNF613, SST,
NOS3, CYCS, LPL, HSPD1, KDR, GPX4, IGSF10, CBX2, FGF3, BIRC3, OLFML3, PCNA, SLC22A2, LHB, CXCL10, SCN1A, ACHE, OGT, MELK, TUBA4A, LMNB1, F2R, NWD2, PEX5L, ATOH1,
HIF1A, PCSK1N, ARC, ZBTB10, NR4A2, FOXP1, MAPK9, SGK1, DDR2, FKBP1A, CKAP2, TFF3, SLC18A2, DNMT3B, TTR, CASP7, NTSR1, COCH, POLA1, E2F1, GALNS, LIN7B, MAS1, RPS6KA3, PLAGL1,
ABLIM1, SYNE2, PTPN3, PLXNA2, DRD2, LEPR, KCND2, CDKN1B, GRIN2C, NUSAP1, RCOR3, STX1B, SHISAL2B, PTPN4, APOE, ATF3, GJA1, CD44, DCX, HCRTR1, SLC7A5, FGF1, C8B, ATP5F1E, GFRA2,
BNIP3, ACTC1, RFC3, RET, GRIN1, UGT1A1, BUB1B, THY1, NABP1, ACRBP, GPRIN3, NME4, ELMO3, RGS7BP, DPP10, ARID1A, RFFL, KIF20A, FNBP1, CLDN2, CDC20, KCNMA1, COX4I1, CDH8, TTF2,
NRXN3, HDHD3, RB1, CPNE9, DLEU7, OR5AC2, ALDH1A1, ZFP42, GGT6, SGSM2, SOSTDC1, PLEKHA1, EZH2, CREM, MCTP1, NOVA1, NECAB2, DNAJC6, NAB2, SLC6A2, HSPB1, GCLC, STXBP5L, CCDC8, VWC2L,
CCDC148, CXCL1, ASPM, E2F8, ANKRD12, OVGP1, RBM4B, KPNA2, CYP2E1, MCM6, ABHD1, RNF43, DAO, COL18A1, FGF7, EDNRB, AURKA, PRKCA, STK38, NPTX1, KCNE2, BNIP2, CYP2B6, HMMR, CST3,
GPC2, RPGRIP1, CREBL2, MYT1, MBP, INHBA, ELK1, OXT, ZNF7, DNAJC27, ZNF282, GRAMD2A, FGF12, VAMP1, EPS8L2, IGFBPL1, NTM, PNLIP, CBX7, ME3, FXYD1, GCLM, SMC2, TIA1, OR2K2,
CCP110, ZNF773, CENPF, ERBB2, RSRC2, ANK1, AKT3, FGD4, SGSM3, MAP1B, KIF21B, SUSD4, SLC8B1, MAPT, BAD, TPM3, PLCG1, MAP7, DACT2, KLF11, GTSE1, SHCBP1, HSPA5, STAT1, BARD1,
IL7, PSD3, KALRN, CD93, MCF2L, FRMD4A, NSL1, SPTLC3, GUCA1A, SELP, CKS2, GSTT2, SOCS2, POLE, CYP27B1, SERPING1, PKLR, ARHGEF37, CA7, PLEKHG6, INO80D, DSCAML1, ZIC4, NHLH2, MTM1,
HUNK, OPCML, CALR, CYP2C9, NCAPG, MCM4, GNAI2, S100B, GRK3, MEX3B, AR, SCNN1A, JAK1, NDUFA7, PHIP, ZNF274, TIMMDC1, CATSPERG, GATAD1, MBTD1, CSPP1, GMPPA, NECAB1, SLC12A8, CYP2C8,
RAD51, NAV2, CMPK2, TIMM10B, TOPBP1, C7, INTS11, ANKLE1, OMG, SOX14, CD96, PCDH11X, NHLH1, ADCY10, GNG8, THEM6, NEDD4L, ADAMTS7, IAPP, NFYB, DACT1, PLK1, CDK4, TH, CDC25B,
RFX5, LYNX1, NDUFV3, NOS1, PFKP, SV2C, UQCR10, SNTG1, CELA1, MCM10, MEOX2, IL17RB, POR, SPC25, CLMP, CFLAR, ROBO4, AKAP10, PLCB4, TIMP1, TRH, FGF21, ADAM20, NLRP2, WNT8B,
PLPPR3, ZNF184, PDZD9, TSGA13, MAMSTR, PCDHA8, ICE2, PLEKHD1, ZSCAN30, POM121L2, ORM1, IL2RA, IFIH1, CCND3, CYP17A1, SBSPON, UIMC1, C1QTNF4, EBF3, FITM1, CORT, RELL2, CCDC116, TRANK1, CATSPERD,
MEX3A, TATDN1, ASIC4, PIP5K1C, SLC1A5, NASP, CYP3A5, SRC, CLSPN, AGXT2, GABRP, WNT2B, KIF18B, PDE7B, NAT8, DBF4, SLC22A1, GPC5, B4GALNT4, TMEM130, MAB21L1, NEUROD4, ST8SIA5, CNTN2, ANKRD40,
PBX1, PPFIA3, PROKR2, COG7, MAP2K1, PLLP, GNAL, MBNL3, SOCS3, GOT1, FOXM1, DMD, KIF23, SLC39A10, TTC3, DBN1, GINS1, ATP5MC1, CNR1, MAD2L1, MYCN, CCDC70, GBX1, MRGPRX2, PXYLP1,
MROH7, CCDC83, SNHG14, NQO1, HLA-DQA1, MYL7, PTPRS, TRIOBP, SLC1A6, FCGR2B, CHAF1B, CFTR, IL12B, TK1, B3GAT2, ZBTB7B, HS3ST2, TBC1D20, LRRC34, HES3, TMTC3, DNASE2B, MRAP2, ST6GALNAC6, DOK3,
SNRNP35, TCERG1L, COL12A1, GNAS, ASPA, TUBB, APOA1, SETBP1, TRIM59, NKD1, PLEKHB1, ATP5MG, SATB2, G6PD, CALM3, CD8A, KIF2C, ZBTB20, CTSB, SLC22A6, COL1A1, OR10S1, OR4D2, DYNLT1, OR8B12,
RAD21L1, OR5A1, RTP2, MPTX1, OR5V1, OR1L8, LRRC37A, OR2AG2, OR6Y1, MS4A13, TRBV1, GPR82, HMGCS1, EOMES, ZFHX4, RPLP1, TOX3, DLEU2, SPDL1, MYO19, CALY, AGAP2, CHURC1, CRYBG3, AP4E1,
NALCN, NAGS, TESMIN, ID2, IL4, TRAIP, TIMP4, PARVA, CELF1, MICAL2, SLC4A5, ASXL3, RASGRP4, CPSF4L, CNPY1, ARL16, PADI6, GADL1, CCDC85C, FCRL5, LRRC55, RALYL, CLEC12B, PRRG3, SCRT2,
UNC80, ZNF76, CREBBP, RSAD1, CHRNA10, CD6, SLC38A9, TEAD2, BRWD3, RIMS1, KCNJ13, KCNIP4, SH3RF3, PNCK, GPR137C, ZNF467, MLXIP, MAGIX, GSTM1, MACROD1, TMED9, ABCC1, THPO, PPARD, UCP2,
MMP3, CDK6, NCAPH, AMH, CDCA7L, VIPR1, FNBP1L, PTPRJ, ADIPOQ, RSPH9, PDXK, TLL1, PRSS8, SMYD1, HDHD2, KDM6B, ASF1B, SNX29, PPM1J, H2AC21, USP49, USP43, GSR, STAR, ITPKA,
KDM5B, SFXN2, LRBA, PCSK9, CDCA2, AHCY, SRM, PLA2G4A, SPATA19, UTS2B, PRDM9, TMEM132E, CECR2, CACNG7, MSS51, CCDC60, LRRTM3, AGTR1, BEND4, BUB1, MARCKS, FBXO5, GRIA2, CSRP1, AKAP9,
HS3ST1, CENPM, TJP3, RBMX, SNRK, LTN1, FRYL, FNDC1, RUFY2, SYTL5, OTX1, PRTG, POPDC1, CPNE1, SMCHD1, IRAG1, FAM13C, SLC22A3, SMPD3, PAM, HNF1A, NR3C2, TNFSF10, CDH1, RPL37A,
KISS1, CRHR2, SERINC2, ACVR2B, CENPI, KLF12, FAM107A, PVR, IL4R, UBE2T, BDKRB1, USP31, ADAM22, PRPF31, CDH7, RAC1, ATR, BRIP1, AVPI1, RUNX1T1, DYRK2, PASK, BBX, TPI1, NKAIN2,
CDH18, NLRP5, NRG3, NALF2, ZBTB39, TDRD6, BRINP3, WASF3, NOL4, KBTBD12, PCDHB11, LCA5, GGACT, DRAXIN, MYH13, ATP6V1G3, L3MBTL4, TBC1D32, COL24A1, IL23A, TFPI2, TEX22, SPATA45, CLRN2, ZNF366,
APOL2, OR2H2, ZNF397, NLRP4, SPACA5, NMS, BRICD5, KANTR, ZNF182, PNISR, OR2AG1, SIRPB1, NYAP2, LURAP1, CD300LD, ARHGEF33, OR52E2, ABCG5, SHANK2, KNTC1, FOXP2, RBMS1, TACC3, VIP, HLA-DMB,
DOCK11, ATAD5, NUP93, DISC1, JPH3, FARSA, SPOCK3, FOXL2, COX6B2, ERI2, PBRM1, FASTKD2, MAP2K2, DLGAP5, COL11A1, SLC51B, IGFBP2, SKA3, STAB2, QSER1, LHX1, TSHZ2, UBE2W, ANKRD22, TMEM38A,
SLC16A7, DUSP14, NSF, CD80, NTRK2, S100A11, CENPE, HLA-DOB, DCAF17, DEUP1, KRT85, PCDHB16, SLC1A2, NFIB, PFKFB1, GATA1, CDH23, RNF141, SLC38A10, FTSJ1, INTS7, PRX, INTU, ARFGAP1, ATP2B3,
KCNQ5, BIK, HSPA4, IL1RN, ADCY5, AZGP1, BRCA1, TGFB2, CDCA3, ECT2, DRD1, CITED2, EXO1, NSD2, FANCA, NCAPD2, PPP2R2B, SPATA13, PHF6, WDR72, MIS18A, GEMIN6, HIRIP3, LARP7, TM6SF2,
CENPS, SLC9A7, CSN3, UTS2, SRGAP2, SCN4B, NRP1, MCM2, ANKS1B, CLRN3, TMPRSS13, PROCA1, KCNG4, L1TD1, CNTN4, MMP1, CSF2, MFAP4, SNCA, IGSF9B, LOXHD1, PRR32, DSCR8, TPGS1, CERS3,
NXNL1, SCP2D1, RBM12B, NLRP9, SPINT4, MYO1H, LOC100507656, ACP7, SPINT3, NIBAN3, MAP7D3, OR2Z1, RP1L1, OR2A25, OR10AD1, LRRC72, OR10C1, SPATC1, LMNTD2, ZNF526, IFNA13, DVL3, GAPDH, LYPD1, PLCD3,
DCPS, ELL3, DGKG, NMNAT2, MFAP3L, COPZ2, SENP1, NUP205, PHLDB3, TSPAN2, GPR37, CCNA1, RASGRP1, PLAT, BIN1, PON1, CLDN4, ATP2B2, GLI2, HIVEP1, HNRNPDL, CXCR4, CYP2C19, SLC29A1, PTTG1,
GLS, TLR4, FANCI, CAMK2N1, SOX11, FAT2, ZMYND15, PRMT8, ADAM32, PNPLA5, DOK6, SCARF1, COPS9, AGBL2, CLHC1, LANCL3, PRDM13, LMBRD2, USP44, MMP14, INSM1, IGSF9, RCOR2, PLXNC1, CDON,
JPH1, GNB3, TTLL7, GLCE, TTC39A, BABAM2, TANC1, CD320, GPX6, RAG1, HGF, NNT, SLCO4A1, ATP2B4, NPPA, CLU, BTG2, MGMT, AHR, RGS4, CTSL, PBK, CCNF, MSH6, ART4,
HMGB3, CPA2, SPINT1, RERE, UXS1, SMPX, TIMELESS, IRAK2, PGR, RRM1, UGT1A6, TFRC, NFE2L2, C3, LCN12, QRFPR, PDE6H, KNDC1, CFC1, TMEM160, TMEM255A, SLC35F3, WDR41, NRK, EBF2,
GALNT17, TTLL5, CCL5, MAP7D2, RIT2, IL1RAPL1, FAM217B, CCNL1, GAST, DHFR, GLTP, PADI4, PCDH9, CCDC85B, SRSF6, PLPPR1, PITPNM1, ELAVL2, CRLF1, UGCG, DCK, CCL1, KCNH2, TJP1, TIMP2,
GRIA1, TESC, SMIM15, PIDD1, MAP6, LRRN3, KRTAP19-4, TOPAZ1, RUFY4, SNHG9, TGM6, TTLL13, ZNF646, ETV1, DMRTC1B, GFOD1, EPPIN, GPR75, OXLD1, ABR, SPATA20, ZNF606, PLCB1, EIF4EBP3, ABCA13,
TTC36, IL17D, AIPL1, KRT71, VSTM2L, ARK2C, GMEB1, ERI1, ULBP1, CES2, CEP55, FANCD2, HSP90AA1, FAIM2, CDH22, KIF4A, RBM33, RHPN2, EFNA3, MME, NCAPG2, NOCT, CHRNA7, TPD52, FOSL2,
SLC17A7, RAI1, ST8SIA2, BORA, LRRC26, MACROD2, FUOM, GARNL3, PCP2, ESYT3, AGO4, SLITRK4, VTCN1, BLTP3A, GRAP2, ATP2A2, RALGAPA2, RAP2C, PLCXD3, TMEM229B, ATP6AP1L, TRPC7, PLAU, KIF15, ASPH,
E2F2, RUNX2, THBD, CDC25C, CHRM5, TROAP, ETNPPL, BRD8, MXD3, UQCRH, TIMM8B, SEMA6A, MASP2, PHF20L1, ABCC4, KIFC1, PDE4DIP, SLC5A1, GJB1, MCM3, CCDC175, GDPGP1, ZNF496, MLIP, SMIM20,
ZNF473, TMEM181, AMER3, CCDC74A, FRMPD3, IQSEC3, PLCH2, DCDC1, MAGEB16, GGNBP1, TMPRSS11A, ZCCHC13, ARHGEF38, ITPRID1, TMEM179, XKR7, MET, CRTAM, TMEM252, CHST15, DAB1, GLT1D1, RETNLB, DRC3, CYP46A1,
AJAP1, GRIK2, INPP5A, SLC25A27, CORO2A, SHE, ROBO2, ANKRD34A, KCNMB2, DIRAS2, ATP5MK, SMARCD1, PAPLN, FABP9, COG5, BARHL1, MTMR14, IQGAP3, CEP164, BEND7, THBS1, SFRP1, MYO1B, EEF2K, KRT18,
RAF1, CX3CL1, PDP2, RAD54B, CYBB, TLN2, DSCC1, ARHGAP26, PSMB3, ST6GAL1, SLC5A5, BRCA2, TGFA, ENO2, EPB41L5, ACTR3B, TUG1, PRM1, RNF112, KEL, TBCK, DLG2, DISP2, STK35, OLIG3,
SCGB3A2, OGDHL, ATAD2B, UBN2, PRIM1, NUF2, GADD45B, ATP5MF, CD276, SRD5A1, SERPINB2, PAQR9, EBF1, CHN2, SULT2B1, RAPH1, PARP14, G2E3, MAL2, TNFRSF1A, DKK4, MBOAT4, ZNHIT6, DEFB114, MSH4,
FRMPD4, DNAH8, SEC16B, TSPEAR, TNIP3, TAS2R1, PCDHB17P, KSR2, CRB3, LILRA6, ZNF250, PILRB, ACER1, FAT3, MAB21L2, CCL28, TOMM7, CPTP, KCNK12, SPIN1, TUBG2, SLC7A1, TXNIP, KRT8, CSNK2A1,
HAS2, ADD3, NFYA, CKAP4, CENPN, RASSF4, DTNA, TEK, SLC25A4, S100A4, ADCY6, CTNND1, POLQ, VAMP2, GMPS, CDC42BPA, NOL3, TPX2, TRIP13, PCNP, MYLK2, CNTLN, ZNF367, WDR45B, KIF26B,
ADM2, XPO7, POLR1A, CYSTM1, ESRRB, SLC16A8, CACNA1F, EP400, NECTIN4, CTRC, S100PBP, USH1C, CENPP, GDF6, GPX3, GRIA3, GSN, ADORA2A, HSPA1B, CCN2, AUH, CKLF, ZWILCH, RAB4A, FRY,
BAK1, TNFRSF9, HSP90B1, GJC2, INPP4A, FUT7, CYP20A1, CILP, HINT2, ING5, ARHGEF39, PPM1E, TEX2, SLC60A1, ITGAD, TDG, PLA2G2E, NPY4R, SMIM1, TBATA, MYRFL, ACTBL2, NUDT4, NANOS2, ISM2,
OCLN, IL18, SULT1A1, LSS, ATF5, PTGER3, OIP5, SOS1, NEIL3, NUPR1, ITSN1, CALB2, ADHFE1, HJURP, NAMPT, MSMO1, ACSS3, KCTD14, CEMIP, ENTPD4, ALG13, FGF6, PPP1R1C, MIR17HG, DACH1,
PALB2, ELF4, ANTXR2, LEF1, SPC24, ESCO2, AKR1B1, IL12A, MAP1LC3B, HSP90AB1, CISH, RECQL4, TFAP2C, ARHGAP11A, ANO10, DOCK7, CTXN1, ESCO1, KIRREL1, TEX30, REM2, MCU, TMEM63A, TUBA3E, HCN3,
IWS1, GALNTL6, URAD, TBC1D21, NUPR2, FER1L4, CST6, DPYSL3, PRLR, ALS2, CDH5, TAGLN, ALAS1, GPT, ITGA5, PPP3CA, MGST3, XIAP, CRIPTO, VGF, PRUNE2, TICRR, HMGCS2, CASP12, ACOX3,
FOSB, SLC22A8, CASZ1, ADAM8, CAV1, ABHD2, HTR4, KNSTRN, TACSTD2, STAT5A, PER1, CD14, MTHFR, CYP19A1, BMP4, TPM1, LIN7A, PRIM2, PRDX3, SGO1, FOXO3, LIAS, CRYBB2, TSPAN18, MGAT5,
GTF2A1, RASSF3, ELK4, UNC45B, PPTC7, CD1D, SEPTIN8, CNNM3, BPIFB6, POU5F2, KIF17, CENPU, MMP27, LGR6, GNG13, URB1, ZFP57, SLC46A2, FAM43B, TUBA1B, ALDH18A1, AK3, SFXN1, FIGNL1, POLA2,
FCGR2A, PPARG, CTSD, EGR2, ESR1, SQSTM1, FOSL1, E2F3, VWF, TKT, PROC, PPFIA4, ANGPTL3, KAT14, COL1A2, NAP1L5, SPOCK1, AIFM1, NAT8B, SPARC, HSPA1A, TNFRSF10B, WWOX, POU2F1, ALDH2,
PTCH2, XK, CELSR3, POPDC3, HASPIN, PTPRU, GAPDHS, DDIAS, AK5, GBP4, MDGA1, PPP1R3A, PJVK, ZBTB49, DEPDC1, PRR18, FHIP1A, HAO2, NME1, HBEGF, UHRF1, NGFR, INHA, SGMS1, DLAT,
CDK5, PDGFB, KLF5, BDKRB2, BCL2L14, RAB5B, GAR1, SCX, PARPBP, PLXNA3, TMEM171, SCN2A, FGD1, HCFC1, SPCS2, EFNB3, PAK6, INCENP, CHAF1A, REN, RGS2, TNFSF11, OGG1, PTGS1, GJB2,
CASP6, CEBPA, IL2RB, NME2, PGRMC1, EFCAB11, SEBOX, SRRM4, CNTROB, RMRP, MANBAL, COA5, ASB16, CSMD3, DUSP19, CBLN4, ZNF22, PABPC1, VSIG10, HJV, DTNB, ZSWIM6, KCNAB2, SEMA3A, LDB3,
S100A8, CA2, ABL1, CCL3, HTR1A, TNFRSF11B, TRPV1, ADRB2, EZR, AKR1A1, APAF1, GDPD5, RHOA, SPTA1, SCAF11, RBP7, N4BP1, ISCA1, KIF5A, FLNA, RAMP1, ADRB1, SIGMAR1, CDCA5, LDLR,
SMC4, CA12, EPHX1, TCHP, KCNG2, RBM41, SPRR2F, ADAM12, DPH5, PLPBP, EPHA5, GNG7, BMP2K, CPAP, AFAP1, PGC, YPEL1, DUSP6, CALD1, KIF20B, ESPL1, GREB1, PDK1, UCHL1, PDYN,
GAD2, MMAB, KCTD15, CENPH, CA8, HSD17B4, MAP3K5, DPP4, ATP5F1B, FST, ITGA4, BTG3, LGALS3BP, ACKR3, IRS1, RPRD1B, KRT78, SYT10, GRIA4, BMAL2, NELL2, PTPRN2, SLC2A1, SNAP25, SLC16A6,
TMPRSS2, HSPA8, FBLN1, REV1, RPS16, RIPK4, CMA1, CHRM3, SLC22A5, COL3A1, TP53I11, PHYHIP, ATP1A1, GIMAP8, BARX2, CHEK2, GVINP1, BCL6B, DFFA, GABPB1, PTBP3, CELSR2, CKAP2L, PSRC1, HTR3A,
OPRK1, H2AX, PTEN, LPAR1, CDT1, CPE, PRSS23, LHX2, NUP155, UAP1L1, RPL41, GEM, POSTN, GNAI1, INSIG2, AKR7A3, BECN1, KLF4, BHLHE40, HCRTR2, TTC28, SCML2, DHX35, MMP28, ARHGEF15,
NCF1, ATXN7L2, INSM2, OBI1, PLEKHG1, SLC4A10, G0S2, FOXO1, GAMT, SLC8A1, SLC6A6, HTRA1, SKA1, CYP2R1, CLEC2D, TUBB4B, COX7A1, CD70, MMP13, ALDOA, CHRNB4, MFGE8, CYP11B1, PIMREG, NFATC4,
PLEKHA6, GIPC2, IFRD1, UGT1A8, NCAM1, PLAUR, CEBPB, SREBF1, SHANK1, PRDM8, CLEC5A, TGFBRAP1, SLC5A11, TM4SF20, KIN, NEURL1, COL6A1, GABRB3, LCN2, KCNJ3, LBR, CNTNAP2, TOR3A, CDCA8, GPD2,
ATF4, HSPE1, NOP58, HMGA1, REG1A, HLA-A, PSD, TNRC18, FGF14, IPCEF1, CBLN1, DIP2B, YWHAE, FMO1, SLK, GNAO1, TNFSF12, HINT1, PDE7A, KIF18A, NRG1, FGFR1, SLC2A3, REL, IDH2,
IGF1R, EGR3, COX6A1, PDE5A, CIRBP, CENPK, MYL1, MOGAT1, LPIN1, SPOP, HELZ2, ARVCF, OAT, NEK2, RPS6KB1, CHGA, ALAD, FDFT1, TRDN, ARSJ, SNAPIN, OTUD4, TAP1, GAA, MRGPRE,
PRDX2, CP, RAD51AP1, BSCL2, CLEC7A, SACS, SAA2, DDT, ATRX, AOX1, ACTA2, PDGFA, S100A9, H3C1, MARCHF5, EDNRA, ARHGEF5, SELL, BMP7, PON2, ADA, LTA, GATA4, FKBP4, DAPK3,
GRINA, PTPRO, SLC12A2, ERCC6L, HPCAL1, NFE2L1, PDGFRB, NEFM, LITAF, SLC1A3, UBC, ACTG1, FGGY, PDE1C, ISLR, GGCT, MRPL2, EPCAM, PTGDS, MYL9, CCR5, HSD11B1, CLIC1, NDUFV2, TNS3,
ALOX5, CMTM5, STIP1, RELB, WEE1, IGFBP3, UGT1A4, E2F7, ST13, SMAD7, PRKCZ, TACR1, B3GAT1, MOG, PHF3, GALR1, PCSK4, LDB2, HERPUD1, PKM, PRKCB, DSC2, ITGB1, NTF3, STC2,
TAT, XCR1, FBLN5, AKT2, VEGFD, BBC3, GSTM2, SLC22A7, ID3, CALM2, NPY1R, ETFB, ANK3, GSTA3, CDC25A, PLPP3, HSPA2, HBG1, H4C9, PRCP, UHMK1, HNF4G, PRR11, TAS1R3, GNB4,
PKN2, NRP2, STAT5B, APOB, FABP1, COL4A1, CHRNA5, BCL2L11, KRT7, MDH2, SRGN, SLC7A11, CALM1, CLDN1, ASNS, URB2, SLC6A3, HPRT1, CDKN2A, ESR2, GRN, GUSB, IGF2, CHRM4, CSF3,
COX5A, HRH3, SRXN1, FOXQ1, OTOG, HOXD1, CD38, FCGR1A, CDKN2C, LTF, NUP37, GRM3, NAPA, CYP11A1, GAP43, UGT1A9, GDF15, PRKACA, GFRA1, PIGA, GOT2, AFP, PPP1R15A, GALNT15, LURAP1L,
RPS6KC1, TPD52L1, OTUD7B, SPTBN2, NUMB, SLC27A1, ZFP36L2, GABBR2, TUBB2B, ACO2, SLC2A4, FADD, ADCYAP1, ME1, PHB1, DHCR24, BUB3, EIF4EBP1, MAOA, GYPC, AP2M1, PTGIS, CXCL5, CYP26A1, UNG,
BCHE, SELE, GHR, TRAF2, AREG, EPRS1, MAN1A1, NDUFA2, ZIC1, ABLIM3, CYP11B2

Set: Reflex, Abnormal
Link: http://ctdbase.org/detail.go?type=disease&acc=MESH:D012021
